prostacyclin biosynthetic pathway
Rattus norvegicus, Rat Genome Database Pathway Ontology annotations

Those metabolic reactions involved in the biosynthesis of prostacyclin, also known as prostaglandin I2. Prostacyclin and thromboxane play essential roles in cardiovascular system homeostasis.

Identifier: PW:0001534
Parent terms: is a prostacyclin metabolic pathway; is a prostanoid biosynthetic pathway
Evidence codes: IMP mutant phenotype; ISO sequence orthology

Genes annotated directly (1):
- Ptgis (prostaglandin I2 synthase): IMP PMID:10073980; IMP PMID:10536678; ISO PMID:22679221
